# histone H3R8 arginine deiminase activity

Organism: Rattus norvegicus
Source: Gene Ontology annotations
Aspect: molecular function
Evidence codes: ISO sequence orthology

Catalysis of the reaction: H2O + histone H3 L-arginyl (position 8)= histone H3 L-citrullyl (position 8) + NH4+, resulting in histone H3 citrullination at position 8.

Genes annotated directly (1):
- Padi4 (peptidyl arginine deiminase 4): enables, ISO

Identifier: GO:0140796
Synonyms: H3-R8 citrullination; histone H3-R8 arginine deiminase activity; histone-arginine deiminase activity (H3-R8 specific)
Parent terms: is a histone H3 arginine deiminase activity
